# Vascular Calcification

Organism: Homo sapiens
Source: miEAA, MNDR precursor

microRNAs (139):
- hsa-let-7a-2
- hsa-mir-103b-1
- hsa-mir-194-2
- hsa-mir-516b-1
- hsa-mir-125b-1
- hsa-mir-320c-1
- hsa-mir-128-1
- hsa-mir-512-2
- hsa-mir-9-1
- hsa-mir-181b-2
- hsa-mir-16-2
- hsa-mir-218-1
- hsa-mir-26a-1
- hsa-let-7f-2
- hsa-mir-320b-2
- hsa-mir-526a-1
- hsa-mir-1285-1
- hsa-mir-548d-1
- hsa-mir-9-3
- hsa-mir-3179-1
- hsa-mir-129-2
- hsa-mir-153-2
- hsa-mir-1-2
- hsa-mir-138-2
- hsa-mir-516b-2
- hsa-mir-1302-2
- hsa-mir-19b-1
- hsa-mir-450a-2
- hsa-mir-1285-2
- hsa-mir-550a-1
- hsa-mir-550b-2
- hsa-mir-135a-2
- hsa-mir-3179-3
- hsa-mir-124-3
- hsa-mir-515-1
- hsa-mir-518a-1
- hsa-mir-3130-2
- hsa-mir-1302-4
- hsa-mir-105-2
- hsa-mir-7-2
- hsa-mir-376a-2
- hsa-mir-133a-1
- hsa-mir-7-1
- hsa-mir-128-2
- hsa-mir-9-2
- hsa-mir-194-1
- hsa-mir-548a-1
- hsa-mir-181a-1
- hsa-mir-376a-1
- hsa-mir-26a-2
- hsa-mir-1-1
- hsa-mir-516a-1
- hsa-mir-664a
- hsa-mir-1233-2
- hsa-mir-101-2
- hsa-mir-124-2
- hsa-mir-196a-2
- hsa-mir-451a
- hsa-let-7a-1
- hsa-mir-521-2
- hsa-mir-203a
- hsa-mir-199a-2
- hsa-mir-1302-5
- hsa-mir-941-4
- hsa-mir-521-1
- hsa-mir-3130-1
- hsa-mir-199a-1
- hsa-mir-450a-1
- hsa-mir-513a-1
- hsa-mir-548a-3
- hsa-mir-103a-2
- hsa-mir-1972-1
- hsa-mir-138-1
- hsa-mir-1233-1
- hsa-mir-1302-3
- hsa-mir-1302-8
- hsa-mir-514a-3
- hsa-mir-518a-2
- hsa-mir-3179-2
- hsa-let-7f-1
- hsa-mir-519a-1
- hsa-mir-153-1
- hsa-mir-371a
- hsa-mir-124-1
- hsa-mir-663a
- hsa-mir-509-2
- hsa-mir-105-1
- hsa-mir-129-1
- hsa-mir-196a-1
- hsa-mir-1302-6
- hsa-mir-329-1
- hsa-mir-513a-2
- hsa-mir-135a-1
- hsa-mir-92a-2
- hsa-mir-24-2
- hsa-mir-151a
- hsa-mir-218-2
- hsa-mir-512-1
- hsa-mir-509-3
- hsa-mir-516a-2
- hsa-mir-320b-1
- hsa-mir-16-1
- hsa-mir-550a-2
- hsa-mir-486-1
- hsa-mir-29b-1
- hsa-mir-320d-2
- hsa-mir-941-3
- hsa-mir-514a-2
- hsa-mir-103a-1
- hsa-mir-1184-1
- hsa-mir-19b-2
- hsa-mir-181b-1
- hsa-mir-29b-2
- hsa-mir-526a-2
- hsa-mir-92a-1
- hsa-mir-519a-2
- hsa-mir-550b-1
- hsa-mir-509-1
- hsa-mir-24-1
- hsa-mir-329-2
- hsa-mir-548a-2
- hsa-mir-103b-2
- hsa-mir-515-2
- hsa-mir-550a-3
- hsa-mir-320d-1
- hsa-mir-378d-1
- hsa-mir-1302-7
- hsa-let-7a-3
- hsa-mir-548d-2
- hsa-mir-514a-1
- hsa-mir-181a-2
- hsa-mir-1302-1
- hsa-mir-7-3
- hsa-mir-941-1
- hsa-mir-320c-2
- hsa-mir-101-1
- hsa-mir-378d-2
- hsa-mir-125b-2
- hsa-mir-133a-2
